GO Biological Process Annotations 2023
Organism: Homo sapiens
Source: Harmonizome
curated annotations of genes with biological processes

trans-synaptic signaling, modulating synaptic transmission: NTRK2
calcium ion export: ATP2B4, MCOLN1
  The directed movement of calcium ion out of a cell or organelle. (Gene Ontology, GO_1901660)
regulation of DNA catabolic process: CIDEA
  Any process that modulates the frequency, rate or extent of DNA catabolic process. (Gene Ontology, GO_1903624)
biofilm matrix organization: CTSG
smooth muscle cell chemotaxis: PARVA, PDGFRB
  The directed movement of a smooth muscle cell in response to an external stimulus. (Gene Ontology, GO_0071670)
pyruvate oxidation: NR4A3
positive regulation of telomeric loop disassembly: RTEL1
cleavage involved in rRNA processing: NHP2
  Any phosphodiester bond hydrolysis involved in the conversion of a primary ribosomal RNA (rRNA) transcript into a mature rRNA molecule. (Gene Ontology, GO_0000469)
histone H3-K9 methylation: SETDB1, SETDB2
  The modification of histone H3 by addition of a methyl group to lysine at position 9 of the histone. (Gene Ontology, GO_0051567)
nuclear histone mRNA catabolic process: SSB
cellular response to copper ion starvation: AOC1
  Any process that results in a change in state or activity of a cell (in terms of movement, secretion, enzyme production, gene expression, etc.) as a result of deprivation of copper ions. (Gene Ontology, GO_0035874)
protein localization to pericentriolar material: GOLGB1, NUDCD3
regulation of error-prone translesion synthesis: USP1
histone H3-R2 demethylation: JMJD6
  The modification of histone H3 by the removal of a methyl group from arginine at position 2 of the histone. (Gene Ontology, GO_0070078)
histone H3-K36 methylation: ASH1L, SETBP1, SETD2
  The modification of histone H3 by addition of a methyl group to lysine at position 36 of the histone. (Gene Ontology, GO_0010452)
regulation of lipid binding: PEX19
  Any process that modulates the frequency, rate or extent of lipid binding. (Gene Ontology, GO_1900130)
cellular detoxification of hydrogen peroxide: CAT
uracil transmembrane transport: SLC29A1, SLC29A2, SLC29A3
regulation of DNA ligase activity: TFIP11, XRCC1
cellular response to tumor cell: IGFBPL1, NOTCH1, NOTCH2, TXNIP
  Any process that results in a change in state or activity of a cell (in terms of movement, secretion, enzyme production, gene expression, etc.) as a result of a stimulus from a tumor cell. (Gene Ontology, GO_0071228)
negative regulation of androgen biosynthetic process: WNT4
  Any process that stops, prevents, or reduces the frequency, rate or extent of androgen biosynthetic process. (Gene Ontology, GO_2000180)
apelin receptor signaling pathway: APELA, APLN, APLNR
UDP-glucose transmembrane transport: SLC35H1
proline transmembrane transport: SLC36A1, SLC36A2, SLC36A3, SLC6A20, SLC7A8
  The directed movement of proline, pyrrolidine-2-carboxylic acid, across a membrane by means of some agent such as a transporter or pore. (Gene Ontology, GO_0035524)
response to salt stress: AQP1, CAPN3, KMO, TNF, ZFP36L1
  Any process that results in a change in state or activity of a cell or an organism (in terms of movement, secretion, enzyme production, gene expression, etc.) as a result of a stimulus indicating an increase or decrease in the concentration of salt (particularly but not exclusively sodium and chloride ions) in the environment. (Gene Ontology, GO_0009651)
poly-N-acetyllactosamine metabolic process: B3GNT1, B3GNT2, B3GNT3, B3GNT4, QTGAL, GAL3ST3
  The chemical reactions and pathways involving poly-N-acetyllactosamine, a carbohydrate composed of N-acetyllactosamine repeats (Gal-beta-1,4-GlcNAc-beta-1,3)n. (Gene Ontology, GO_0030309)
histone H3-K27 trimethylation: EZH1, EZH2
  The modification of histone H3 by addition of three methyl groups to lysine at position 27 of the histone. (Gene Ontology, GO_0098532)
regulation of chronic inflammatory response: CCL5, IL4
  Any process that modulates the frequency, rate, or extent of a chronic inflammatory response. (Gene Ontology, GO_0002676)
cell envelope organization: HRNR, TGM1, TGM3
  A process that is carried out at the cellular level which results in the assembly, arrangement of constituent parts, or disassembly of the cell envelope, everything external to, but not including, the cytoplasmic membrane of bacteria, encompassing the periplasmic space, cell wall, and outer membrane if present. (Gene Ontology, GO_0043163)
regulation of lipid localization: PRKN, DISP3, SAR1B, SURF4
